Organism: Homo sapiens
Source: RegNetwork

Targets (378):
ACKR4, ADAMTS13, ADARB2, AFF3, AIDA, ALDH3A1, ANKRD65, ANO3, AP3B2, APLNR, ARHGAP29, ARHGEF12, ARID1B, ARL6IP6, ATOH1, ATP2A3, ATP6V0B, ATXN1, B4GALT2, BCLAF3, BCORP1, BEST2, BOK-AS1, BRAF, BTBD8,
BTG2-DT, C10orf90, C17orf100, C1orf35, C9orf85, CADM3, CAPN7, CAPN8, CBX5, CCDC28A, CCDC61, CCIN, CCN2, CCNI, CDC37L1, CDKN1A, CELF2, CEP170P1, CFAP126, CFL1P1, CLDN18, CLIP3, CNNM2, CNST, COBLL1,
COL13A1, COMMD10, CPSF4L, CRCT1, CSNK1D, CTNNA3, CTRC, CTSV, DACH2, DBN1, DCAF11, DCAF16, DCC, DENND4C, DGKH, DGLUCY, DHX57, DICER1-AS1, DLC1, DNAH2, DNAJB12, DNMT3B, DNTTIP1, DPH2, DRD3,
EAPP, EDEM3, EIF3J-DT, EIF4E, EMP1, EPHB3, EREG, ESR1, EVX1, EXT1, FAM187B, FAM221B, FAM89B, FAT3, FBXO3, FGD4, FGD6, FGF10, FGF20, FLJ42351, FOXG1, FOXO1, FOXP1, FOXP2, FTHL17,
GABRE, GAS6-AS1, GATA3, GDE1, GGNBP2, GLA, GMNC, GOLGA1, GRPR, GTSF1L, GZMK, HAND1, HDAC7, HECW1, HIRIP3, HOTAIRM1, HOXA11-AS, HOXC4, HOXC5, HOXC6, HR, ID3, IDI2-AS1, IFNG, IGF1,
IGFBP6, INO80D, INS, INS-IGF2, IRAG1, IRX5, ITGB5, ITLN1, ITPRID1, JAML, KANSL2, KC6, KDM6A, KIAA0040, KIF18A, KIRREL3, KLF4, KLHL21, KLHL38, KLKB1, KRTAP13-2, LARGE1, LCORL, LEFTY1, LEMD1,
LEMD2, LETR1, LINC-ROR, LINC00242, LINC00597, LINC00840, LINC00926, LINC01091, LINC01913, LINS1, LMO3, LOC100129917, LOC145845, LOC338963, LOC643441, LSM5, MACROD1, MAGT1, MAP3K14, MCFD2, MCTP2, MFSD11, MIR1251, MIR1279, MIR135A2,
MIR184, MIR196A2, MIR2277, MIR2467, MIR30C1, MIR30E, MIR3668, MIR4500HG, MIR4529, MIR4694, MIR4734, MIR4781, MIR505, MIR548Z, MIR578, MIR608, MIR802, MIR9-2HG, MIR99A, MIRLET7C, MPHOSPH9, MPO, MRGPRF, MSC, MT2A,
MXI1, MYCNOS, MYF5, MYL6, NAP1L3, NCAM1-AS1, NDP, NFATC2, NFIA, NGEF, NGRN, NIPBL-DT, NOP9, NR0B2, NR2F2, NRCAM, NT5C, NTN1, OPCML, OR1G1, OR1L4, OR1L6, OR1Q1, OR2A5, OTOP3,
OTP, OTUD1, OTX1, P2RY12, PAIP2B, PART1, PCDHA6, PCDHGA3, PDCD4, PEF1, PHLDB1, PHLPP1, PIK3CG, PIN4, PIPSL, PITX2, PJVK, PLCE1, PLEKHG5, POU3F3, POU6F2, PPARGC1A, PPIE, PPP1R10, PPP1R9A,
PPP2R3A, PRDM1, PRKAG2, PRPF19, PRR34, PRRC2C, PRXL2A, PSTPIP1, PTH1R, PTMS, PTPRG, PTPRG-AS1, PYGO2, RAB40B, RAB41, RAPGEF2, RAPGEFL1, RARA, RARG, RASAL3, RBM11, RBM12B-AS1, RC3H2, RELB, RETREG2,
RFX8, RGS4, RGS8, RIMS1, RNF220, ROBO1, RORA, RPL7, RREB1, RUNX1, RUNX1T1, SALL1, SELENOP, SEMA4G, SEMA5B, SEPTIN7, SERPINB3, SERPINB4, SERPINE2, SFXN2, SH3BP5L, SIN3A, SIRT7, SKOR1, SLC34A3,
SLC5A6, SLC7A2, SLC7A7, SLU7, SMAD6, SMG1P2, SMG6, SMIM35, SMPD2, SMPD3, SNORD19, SNORD19B, SORT1, SPAG5-AS1, SPATA13-AS1, SPIB, SPINK1, SPMIP5, SRGAP3, SSBP2, SSMEM1, SUMF2, TAF4B, TAF5L, TANK,
TBR1, TBX22, TCEAL9, TCEANC2, TCF4, TENM1, TET2, TFAP2A-AS1, TGFB3, THAP2, THAP8, THSD7A, THUMPD3-AS1, TIAM2, TIMM9, TKFC, TLX1, TMCC1, TMEM69, TMEM8B, TMTC3, TNMD, TPPP2, TRIM2, TRIM3,
TSC1, TUBA4B, TUSC1, UBALD2, UBE2G2, UCN3, UHRF2, UPK2, VAPB, VAV3, VCL, VRK1, VWA2, VWA3B, WDR45, WLS, WNT10B, WNT16, WWC2, XPO7, YTHDF2, ZC3H11D, ZFHX4-AS1, ZFX, ZNF362,
ZNF804A, ZNRD2, ZSWIM4

Regulator: FOXD1 (forkhead box D1)
